Organism: Homo sapiens
Source: miEAA, GO Annotations indirect mature

microRNAs (47):
- hsa-miR-378e
- hsa-miR-378d
- hsa-miR-142-5p
- hsa-miR-3661
- hsa-miR-145-5p
- hsa-miR-193a-3p
- hsa-miR-378b
- hsa-miR-3677-5p
- hsa-miR-422a
- hsa-miR-619-3p
- hsa-miR-3613-3p
- hsa-miR-4470
- hsa-miR-378f
- hsa-miR-8084
- hsa-miR-4282
- hsa-miR-23a-5p
- hsa-miR-153-5p
- hsa-miR-378h
- hsa-miR-137-3p
- hsa-miR-375-3p
- hsa-miR-21-5p
- hsa-miR-378i
- hsa-miR-3679-3p
- hsa-miR-298
- hsa-miR-378c
- hsa-miR-5688
- hsa-miR-29b-3p
- hsa-miR-141-3p
- hsa-miR-3690
- hsa-miR-4727-3p
- hsa-miR-5009-5p
- hsa-miR-148a-3p
- hsa-miR-335-5p
- hsa-miR-4446-5p
- hsa-miR-23b-5p
- hsa-miR-4460
- hsa-miR-6826-3p
- hsa-miR-200a-3p
- hsa-miR-495-3p
- hsa-miR-3688-5p
- hsa-miR-631
- hsa-miR-8058
- hsa-miR-378a-3p
- hsa-miR-199a-5p
- hsa-miR-510-3p
- hsa-miR-6832-3p
- hsa-miR-326

microRNA set: glial cell migration (GO:0008347)
